SIX2 (SIX homeobox 2)
Homo sapiens, ChEA3 tissue library, urinary

Content: genes co-expressed with the factor in samples of this tissue

Co-expressed genes (300):
ECEL1 UNCX EYA1 CNTFR NNAT MEOX1 ST8SIA2 PLPPR3 BMPER SLIT1 MMP23B COL2A1 WASF3 ELAVL4 COL9A2 SHD HOXC4 ROR2 HOXC5 NR2F1 CITED1 LYPD1 REC8 CHRNA1 CDH24
SHISA8 RP11-57G22.1 EFS HOXC6 COL13A1 HOXA5 PIANP PCDH15 ANO8 C1QTNF4 SIX5 KCNN1 DISP3 UNC5C HOXC10 PAX2 ITGA8 TTC28 SOBP TMEM100 B4GALNT4 ARHGAP33 TTC24 HOXD11 HOXD10
HOXB5 DMRT3 KCNH2 STOX2 TRABD2B COL9A1 FBN3 CCDC74B RP11-440D17.2 UNC5B PCBP4 CHRND MSI1 CDH20 BAHCC1 MDK C20orf96 AUTS2 MEX3A OBP2A VSTM2B GPR173 MAGED4B RCOR2 GTF2IRD1
RSPO1 OR51A3P ZSCAN1 ZNF423 TSPOAP1 DPP10 CHST1 MIB2 PRR36 ZNF385C TRPM5 SPSB4 MMP23A BRSK1 CHRNA7 LPAR2 RHPN1 ATAT1 DCC CCDC88C OR51A9P SSBP3 PTOV1 TNFRSF25 SRF
ATXN7L2 CACNB3 BOC SHC2 HOXD9 ETV4 KDM2B SCX FGF17 C2CD4C DCHS2 HOXA3 RP11-524C21.1 FAIM2 ZNF516 COL26A1 DPYSL4 KLHL14 TEAD2 HOXA4 MATCAP1 PLEKHG4B IP6K2 PABPN1 CDH15
OR7E28P ATN1 NPAS4 SEPTIN6 ADGRG2 BCL7A H2BW2 EVL MMP26 CACNB1 PCDHGC3 RP13-395E19.2 SYNGAP1 AKAP8L CACHD1 OR52R1 HOXA2 ZMAT4 MPPED1 TGIF2 CCDC154 KCNE5 WT1 HEXD PTMS
GABBR1 HOXB6 PRDX3P3 MFAP2 LA16C-349E11.1 MEIS1 CRTC1 RP11-96L14.8 EMILIN3 RTL5 PCED1A AC009336.19 GOLGA2P7 EBF4 RPS27P25 TMEM178A MARCKSL1 ZNF362 JUND TSC2 MPP3 DENND5B FGD1 EFNB3 SMARCD3
DBN1 IZUMO4 NUP58P1 SPTB H1-10 MAP2 RP13-608F4.5 CTXN1 HOXD4 PLEKHG2 SLC22A17 UBALD1 MEF2B PLA2G4B JPH4 FTH1P6 COL11A2 LZTS1 FAM171A2 GNB3 MAMSTR NCAM1 NR2F2 LY6H HOXC8
RP11-1212A22.4 UNK CTD-2521M24.13 SMO B4GALNT3 ANKRD13B DGKK MXD3 NPIPA1 DLG4 AGER RRP7BP LMX1B GAS1 RP11-129O7.2 OR51A7 EGFLAM GAL3ST3 TRDN CORO6 SSBP4 AC138969.4 EHMT2 SCNN1D OR51F1
COLGALT2 CHRNG NPIPA7 STMN1 GDNF CROCC SOX12 OBP2B CASP9 FIZ1 PRRT2 CEP131 ATOH7 NFATC4 INTS15 BGLAP SAMD11 PACS2 KNDC1 TMEM132D AMPH MYO15A GARIN5B AL513523.1 AL513523.2
TCF7L1 PI4KAP1 CRIPTOP7 CCT8L1P NOVA1 STOX1 WASHC1 LIM2 GIGYF1 TRIM45 CDK10 HOXC9 LRRC30 FOXC2 PSD2 AC139712.2 NLGN2 RP11-325P15.1 ADGRL1 LRFN5 BRINP1 DTX3 RP11-213G2.5 RP13-395E19.4 KMT5C
ZBTB46 EMID1 FBLN7 RNF44 ENPP7P11 KIF26B RP11-579D7.8 CHN1 MAPK8IP1 NPIPP1 PPP2R3B RSPO3 DMPK CBX8 CTD-3018O17.5 PRSS50 SOX8 CACNA1H YPEL1 ITM2C PI4KAP2 RP11-404J24.1 CES5AP1 LUC7L PLEKHG1
